Gene set: NR2C1
Species: Homo sapiens
Database: Harmonizome dataset JASPAR Predicted Human Transcription Factor Targets 2025
Description: nuclear receptor subfamily 2, group C, member 1. This gene encodes a nuclear hormone receptor characterized by a highly conserved DNA binding domain (DBD), a variable hinge region, and a carboxy-terminal ligand binding domain (LBD) that is typical for all members of the steroid/thyroid hormone receptor superfamily. This protein also belongs to a large family of ligand-inducible transcription factors that regulate gene expression by binding to specific DNA sequences within promoters of target genes. Multiple alternatively spliced transcript variants have been described, but the full-length nature of some of these variants has not been determined. [provided by RefSeq, Jul 2008] (NCBI Entrez Gene Database, 7181)
Link: https://ncbi.nlm.nih.gov/gene/7181
Set type: transcription factor
Association: target gene-transcription factor associations predicted using known transcription factor binding site motifs
Measurement: association by computational motif search

Genes (1848):
TTLL8, ECHS1, SSH1, H4C15, TBC1D3G, DUT-AS1, GRK2, SBNO2, LINC02762, WDR24, H2BC4, TBC1D3I, MESD, GET4, CASP7, SFTPA2, COQ8A, KRTAP2-3, GLE1, IL3RA, GTPBP6, GLT1D1, COMTD1, TBC1D3, TBC1D3B,
IL25, KRTAP2-2, AMIGO1, SEC31B, MFSD6L, EPS8L2, OR1E2, KLHL35, NDUFAB1, NAT8, H3C7, BCAM, PRKG2, BPIFB2, SSR4, NLRP4, HNRNPCL4, GRAMD1A, TBCB, LAMP1, SDF4, YIPF2, TNFRSF10C, SIGLEC8, ZFR2,
TESMIN, IL9R, RTL6, GNPDA1, OR5M11, OR11H2, OR1D5, NRP1, BAG1, KLC3, TBCEL, LINC02854, PTPMT1, SHOX, GDNF, OR1E1, GOLT1A, FAM110A, FGFRL1, MSH4, TTLL9, DUSP15, CCM2L, PRR20E, GAS2L1,
CDC42EP1, CRYBB1, TBC1D28, CSP2, PDXK, SKI, SPPL2A, OLFM4, TBC1D3L, BGN, ALPP, TXNL1, GTSE1, RANBP17, RHOD, SLC35G5, GOLPH3, TRIM6-TRIM34, DSC3, BRICD5, KCNMB4, DACT2, CCDC88B, COMMD9, ATP5PO,
GLTPD2, SERPINC1, ZNF835, PPP1R27, SLC51B, STEAP2, SGK3, CAPN11, ATP5F1B, ANGPTL8, GUCA1ANB-GUCA1A, PRKCA, TIMM29, SLC4A2, CEP295NL, P4HA3, NECAB3, TMEM259, ANK1, SCO2, PRSS56, NTMT1, NEUROG3, CELF1, SLC5A9,
NDUFS3, MSANTD5, HYAL2, TMEM229B, PSG6, SCGB1D1, ANKMY2, WWP1, EMC3, RIMOC1, ZNF892, CTNS, IGFN1, SHPK, TARP, RAB43, UGT2A2, KLF18, CYP4F22, GP1BB, AP3S2, INS, ATP5ME, LORICRIN, OR4F29,
OR4F21, IDH3B, OR4F16, FMNL1, MYO7B, VPS72, H2AC11, F2RL3, USP37, RNF223, NDUFB8, SFXN5, GABRB2, NPHP1, TFR2, SCN4A, LIMK1, OR51F1, CKMT2, NHLRC1, CFP, AGAP5, PRAM1, CDK5R1, OR4D6,
SPANXA2, FETUB, KBTBD6, TBC1D26, HLA-C, DYNC1LI2, BOK, HSPB2, PRPH2, MTFR2, BCL11B, SLC39A13-AS1, SLK, LRRC25, CT45A10, CYP27B1, POTEB3, GPBP1L1, SPDYE8, RD3L, KLK13, RNF123, APOC3, TPSB2, CDHR4,
IKBKG, IGFBP2, PHOSPHO2, P2RX7, FUT3, MT1H, KLHL23, MICA, POLRMT, NUDT15, RAB26, CA4, STRA8, HSD3B7, ADCK5, OGDHL, GZMH, BCCIP, FKBPL, B3GLCT, GPR148, COX6A2, CIPC, PLSCR3, ZNF296,
SEC24C, SPNS1, STK4, DIRAS1, PON3, SPINK1, ABCC2, SYCP2, LRIT2, SLC9A5, TAGLN2, CLSTN1, ZNF705G, NBPF12, KRT84, PANK2, FAM174C, MAGEB6B, GTF2H4, TOPAZ1, FUNDC1, MYBPH, ZNF761, NDUFB7, ITIH3,
RNF31, CACNA1F, NDST1, CCDC120, MRPL37, METTL9, HUS1, LDB2, TYROBP, TPPP2, ADNP2, BCKDK, STARD5, RBM15B, GPR25, ANKHD1-EIF4EBP3, ANKHD1, S1PR4, PNPLA5, PLPPR2, SLC17A3, SH3BGRL, NATD1, LCA5L, OR56A5,
MOGAT2, TACR2, PDK2, OR2T34, GDAP1, PCDHGA5, TTI1, ODF2L, ZNF700, RPRD1B, ATP6V1C1, NAGLU, MAP4K2, ABCA1, MRPS34, RLBP1, PHLDB1, PRPF38B, KDM4B, ZUP1, OGFR, TRAPPC8, CLEC4M, HDAC11, CEACAM16,
LMF2, EPX, RPS6KL1, VPREB3, WFDC13, ITPA, GLIS1, PGAP3, ZNF669, CARD14, IFITM2, RNASEH1, SLC2A6, PATL1, CDH15, ACOXL, PCYT1A, PRDX5, DYRK2, MCMBP, DRAM2, SEC23IP, MRPL36, MRC2, MFSD8,
CCER2, CAVIN3, PSG4, SOS1, RNF207, BASP1, MRPL13, OTUB1, SLC7A9, ALPK3, GPATCH2L, UGT3A2, CDC50B, SYS1, DDX56, ATG101, MUC20, TMEM123, S100A5, ARHGEF16, SLC30A1, RNF103-CHMP3, DUSP16, RRAS, PPARG,
HTR6, NAPSA, RAD23A, NHP2, PCOLCE, DNMT3L, MAGEB2, GOLGA6L2, ZNF572, PPM1N, UGT1A10, TMPRSS2, TSTD1, BEX5, GLIPR2, RIBC2, SYNGR4, KLK9, NUP210, LYSMD4, ESCO1, SLC19A2, TMEM143, SMC1B, MCOLN1,
IGF2, FCHO2, CDHR5, ERICH4, MYL12A, MPG, DDOST, TRPV2, BIRC7, SIGLEC6, CCRL2, VCX2, RBM19, LILRA4, PIGL, SNRPE, TRIM63, VCX3A, BLNK, ITPR3, SLC22A8, SLC48A1, MASP2, CEACAM5, MINDY4,
VWA3B, SCD, SUPT20HL2, CCDC154, ZKSCAN2, LIN28A, GLMP, CLCF1, MYO1F, TPRN, VMA21, GOLGA6L7, ASMT, TACSTD2, AKR7A2, TEX14, GFER, RPRM, AMDHD2, ADAMTSL5, SEMA4B, SLC66A1, IGBP1C, DENND1C, PPP1R14D,
SEC14L4, ZNF701, GNA15, TAF5, FAM221B, KRT25, ACSL6, WASHC2A, WASHC2C, MAPK10, SGSH, PEMT, MYL11, TMEM258, SERPINA2, FEN1, SWAP70, PHC2, LAGE3, NCR3LG1, INS-IGF2, TICAM1, XAGE5, GALR2, SLC25A20,
ORAI1, BATF, PPARD, ATP6V0E1, TAF15, DIP2A, SLC8B1, ARMH1, POU6F2, CCAR2, RBAK-RBAKDN, ZNF69, NXF2, PLA2G15, SLC22A7, PKD1L1, EPS8L3, GGTLC3, CCT8L2, SMIM33, CENPS-CORT, FOXS1, PTGR2, DNAJC17, HDAC10,
ZP4, OOEP, CES3, OR10AD1, PILRB, SLC38A1, IGLL1, EMILIN1, SNAPC5, VPS25, KRTAP5-10, PRSS55, SMOX, PATE3, MSANTD1, KRTAP5-7, CDRT15, IL2RB, S100A1, PNKD, SLC39A9, SCAF1, UCN2, NBPF19, OR2S2,
OR4C5, VWA5B2, SASH3, SH3D19, DDX18, AMY1A, SPEM3, ETDC, ZNF133, AIDA, CELSR2, UAP1L1, LY75-CD302, TVP23C-CDRT4, APCS, CFAP46, CMAS, BRAT1, ERVW-1, CDADC1, POU6F1, RTEL1, HTR1A, DHH, PIK3R6,
GNAI2, VSIG2, TRIM26, HMGB2, DDX3X, KMT5A, DPH3, MAPT, RABGGTB, TRAPPC12, OXNAD1, SLC2A12, PLVAP, GPS1, RNF138, THAP10, RAB41, KBTBD7, ALOXE3, BPIFA3, ABCD2, SSX5, NCF1, SOAT1, ACTMAP,
TADA2B, VMAC, KRTAP9-7, NPIPA5, MLNR, SLC5A10, REG3A, FAM186A, PRR35, SHD, ZBED1, DHRSX, FBXL6, TUBB, KRT14, GPR176, TMEM89, APLN, H3C13, OR4F17, DLGAP5, CHMP5, ALPL, CT45A8, NPEPL1,
CRHBP, SCNN1D, RBM23, OCM, KLK10, ZNF85, SLC35C1, ODF1, TMEM62, TMEM69, PRAMEF10, PRAMEF11, STK16, APLNR, AASDH, MIA3, ABHD5, TBC1D21, SLC7A4, MT1B, PTGES3L-AARSD1, EI24, OSBPL10, PRAMEF6, RASSF8,
ADH7, GNRHR, GTPBP3, PRAMEF26, PRAMEF4, UNC45B, KCNJ8, PTGES3L, HADHB, DRICH1, SMARCD3, SPSB4, PLCG1, PMPCB, FFAR2, RUNDC1, ERVFRD-1, ESM1, ITFG2, MTMR9, RERG, SH3TC1, SOCS4, SRGAP1, TINAG,
ATP4B, VASP, RPL28, ANO8, RBL2, SPCS1, LRRC51, CFAP210, LHFPL7, OTULIN-DT, HACL2, MAP1S, CEND1, DNPH1, SERPINB9, SERPINB6, NAPEPLD, INMT, KRTAP10-1, RFC2, RGS7, SLC4A3, ITGB7, MAOB, AQP12B,
CDCA2, KLK12, P2RX4, PRIM2, PHF8, PHF2, DRD4, ENTPD7, ENTPD1, ODF2, DDI2, HTR1F, TAC4, ITM2C, EME2, CORO7-PAM16, SYNE3, PRKCSH, TFB2M, LCT, NEUROG1, IL17REL, MRPL40, TBPL2, CHRFAM7A,
TSPAN32, MAPK13, AMER3, GABPB2, PAQR4, CDC42SE1, APOL4, SLC51A, MYCBPAP, DUOXA1, TGM2, OR10G2, DNAJB5, CNST, TNS2, IL34, NKPD1, ETF1, RPE, CLN5, CEACAM21, CD37, ECHDC2, GMPPB, INTS8,
MPP3, CHRNB1, REM1, ATOH8, ATG16L1, RNF4, S100A7, SUSD6, PCGF5, ZBTB37, SMIM7, TNS1, JDP2, ALPK2, XKR9, PALD1, DPYD, FAM3C, PHB2, SLC35G3, OR1A1, CRB2, SLC46A1, ASF1B, CCSER2,
ZNF501, CCNB1IP1, ASB15, EQTN, SUCLA2, ZNF14, SOX8, TSHB, ABCC3, LDHD, COL7A1, ZDHHC19, HINT3, ZNF280D, CD79A, SUMO2, LACTB2, FLT3LG, LMF1, C1QTNF8, C1QTNF1, GKN1, POLD1, OPLAH, CDKL4,
HSPA12B, CCND3, HNRNPCL1, SPATC1, ZNF441, MED26, RPS6, EMG1, FAM185A, MYH3, LCE3A, FKBP2, GPX8, SND1, BMPR1A, TMOD3, PIMREG, CCDC9B, NIBAN3, LARGE2, CCDC196, ENTPD6, ZW10, C4B, MRGPRD,
ZNF417, ERVV-1, MMAA, TAGAP, IP6K2, MYO15B, INTS10, TRAK2, IGSF1, RNASEH2A, IST1, PLEKHF1, UGDH, SLCO1A2, IFRD1, AEBP2, GPKOW, MAGEE2, SEBOX, CNKSR1, STAMBPL1, AQP5, UBL5, MAN2A2, TTLL10,
LRPAP1, CCL28, JMJD8, SMYD4, ARFGEF1, RPIA, WDR77, ABHD4, CEP70, MT1A, SULT1C4, UQCRB, ZNF311, FRMPD4, SLX1A, SLX1B, KIF1C, SLC25A23, VASH2, MAP3K9, NPW, DHX35, RBPMS2, SLC22A6, FBXL12,
RNF130, NEMF, CDK14, B3GNT4, YJEFN3, PLEKHM2, GPANK1, NPIPA2, PNOC, ADAT2, GAGE12B, SYNGR3, ROMO1, SYNDIG1L, MTA1, ACTL7A, TMEM214, CANT1, ABCG5, KDM6A, SNAP25, SFXN4, FABP3, GFAP, FN3K,
OR4K3, AADACL3, GJB4, PERM1, SERPINE2, C4A, RAB13, PRICKLE3, PPARA, LRRTM4, EPAS1, ADCK2, ZFYVE9, ELF3, LRGUK, EIF2AK3, ZDHHC12, MLLT6, PEX3, PTPRU, SLC25A13, COX6B1, CKB, UQCC1, UACA,
AIFM1, DTX3, TMEM38A, NAV1, CFAP43, STK24, OBP2A, RBM42, BEST1, CCDC88C, DOK7, HSPA5, C1QTNF9B, FOXN4, DUSP8, HRNR, ZNF529, CYRIB, GATD1, NEMP2, CMKLR2, RNFT1-DT, RIPK3, FMR1, COL9A3,
TRIM54, TREH, PRKD2, GPR12, VILL, GXYLT1, KCNJ12, CAPZB, SBK1, CSTB, OSBPL11, TLN2, ZFP82, S100A2, LILRB5, KREMEN1, KCNB2, EGFL6, FIGNL1, MIMS2, SRL, DNAJC5, GGT6, THPO, STXBP2,
PGP, SOCS3, LAMTOR5, PICALM, HIP1R, KCNQ3, SUCLG2, RMC1, TMEM35A, LRMDA, ZNF593OS, GSDMC, MCCC1, CDIP1, SPRED2, COX6C, RPS28, SNURF, POLR3C, FHDC1, PRSS3, FAM50B, GSTT2B, RNF115, ARFGEF3,
EXOSC3, NUTM2D, PAIP2, LOXL2, SIMC1, SLC35B2, ZBTB32, APOBR, LEFTY2, CEPT1, DDX19A, OR7C2, UQCC2, RSPH14, SCIMP, SEMA3B, TACR1, TXNRD1, RAB36, SF3B5, PIM3, MTARC2, HSFX2, UBE2J1, UNC5A,
CDC34, PLA2G2C, NUP188, LRRC37A3, MAP7, FSHR, GALNS, KLK15, SNW1, IRGQ, TRIM58, NIPAL4, WFDC2, TIGD1, NAALADL1, CST4, ZNF57, RSAD1, RUNX1T1, APOE, CCDC57, HSPB7, TAF1, EIF4E2, KCNJ18,
LAMP2, CDC25A, LRIG3, TGM7, TMEM210, TMEM215, CLN3, ACADM, TOP2B, TXNDC11, VEGFA, ITPRIPL1, PRELID2, LRRC61, ZBTB33, BHLHE40, UBE2K, NDUFA1, NAGA, ZNF880, OR6M1, ZNF101, FASTKD4, FN3KRP, SIRPB2,
UGT1A9, SLC16A11, ZSCAN5A, KNDC1, PLCXD3, DOLK, ING5, RNF113A, FAM186B, C2CD5, ZAR1L, PHTF1, LAMTOR4, OR52E6, CWF19L1, RHCG, BEND2, ZAR1, ABHD18, AFG1L, SHISAL1, COXFA4, STS, TTC24, SFTA2,
MAP10, ACSS2, ABI2, IL27, ELP3, SLC7A6, EAF1, SLC25A31, CDH26, MRPS6, HMBS, DEFA4, STRA6, SFRP2, LRRK2, TIPE2, SEC14L3, SCGB1D2, KRI1, PCDHGA3, HSD17B8, ZNF623, EVA1A, DKK3, TMEM101,
CRABP2, ZGPAT, LMNB2, PLA2G4B, ECM1, GTF3A, NUTM2B, NUTM2A, PRR5L, FUT5, MAGEA9B, BLVRA, F13A1, SLC5A3, NBR1, SYTL2, GTF2H2C, MED12L, GPR179, AMPD2, GALP, CENPK, ZNF878, OR5AN1, MPZ,
PTCD2, HBD, PPWD1, BRMS1L, PRAMEF20, PLEKHB2, NUGGC, ASB17, SULT1A1, SULT1A2, EPHX4, BCS1L, MRPL55, CASP9, ABHD16B, RAB17, TP53RK, RBPJ, CD1E, CEP63, NIPSNAP3A, SSX4B, IFNA2, GJA1, OR6T1,
DNMT3B, PLEKHO2, ZNF431, ACOT8, MAG, PSAPL1, OR52D1, OR1N2, TLR4, ZNF22, AMY2A, MYOC, OR10K1, SOCS2, OR52M1, CYCS, MASP1, VDAC2, CSGALNACT1, OR10P1, HTRA4, LIN9, USP1, ZNF70, WAPL,
NAXD, CARNMT1, ZNF724, SMIM38, TRMT9B, GPR15LG, SPRR5, STRIT1, CCNYL1B, SCYGR3, SPMIP11, ITGA4, ABHD14A-ACY1, LHX9, NCOA4, B4GALNT2, CHRNA4, CNTD1, TMEM131, SLC29A1, MFSD12, KLF4, TIGD3, TBC1D10B, GRK7,
ZNRF4, ANKRD30BL, NIM1K, POC1B-GALNT4, FZD5, AK8, SCPEP1, ANKRD1, KCNH8, SMG1, INPP5D, AOC1, HAX1, LYPD6, PPP4R1, CTDNEP1, MRRF, KANSL1, WSB2, SUSD3, COA3, PGAP1, FRMD8, PPP1R1A, MOCS1,
FGF22, RBM18, SRMS, DDX43, IRF7, ENY2, UBXN1, ANKRA2, MINAR2, FNDC11, MCTS2, SLC67A1, NSRP1, GCNT2, SEC61A2, NPM2, SRRD, PLA2G6, KRTAP1-5, AGXT, ADCY8, BACC1, CPLX2, RIN1, GOLGA6L6,
SLC25A35, LGALS12, MPHOSPH10, PSMD13, NFYC, IFI30, IFNW1, CTSC, OTOP2, SAMD8, CHRNA6, SSB, GPN1, CALB1, FOXRED1, ENTPD3, WDR4, SARM1, FXN, SLC47A2, IL20RA, SCT, UGT2B17, BPIFB4, ZNF544,
PCYT2, DNAJC16, ZNF782, AQP6, TNN, GP5, LRTM2, PLAA, RFX2, KRTAP24-1, KRTAP19-5, MATN4, LRCOL1, PTPRZ1, MCIDAS, AURKB, IL13RA1, KRTAP21-2, OR2T11, HMOX1, PDCD1, SNN, ZNF212, FADS2, CARNS1,
JPH2, TANK, ZBTB3, CD86, LHB, TAS2R46, PXDN, IFI27, ACADS, FARSA, CENPI, TENM3, EVPL, FTSJ3, TCEAL6, SP2, THSD4, PRAMEF1, PRAMEF2, UTRN, BCR, MUC21, RNF8, S100A4, S100A3,
TRIM44, CLEC5A, SMIM5, MOGAT1, ACTL7B, LCN10, LCN12, B3GALT4, F7, ACTBL2, SLC23A1, GIMAP7, MIDN, SIRT3, MUSK, SIGLEC1, TMEM198, PSMC1, TTC39A, ECSCR, MCEE, ADIPOQ, CXXC1, NANOS2, ADGRE5,
CDH5, SLC6A1, PDE6D, KIRREL2, QPRT, TMEM145, ZMAT2, TIMM17A, PIGA, AKAP6, AKAP9, KLHL34, SEC61G, ACR, TBX21, ZNF177, RPS14, KCNC4, MBD5, GOLGA6L1, TMEM239, TMCO6, UBXN6, AWAT2, REC114,
DYM, SLC45A2, SLC12A7, CCDC121, PIWIL3, CCR7, GSN, MRPL34, ST3GAL6, TNPO2, DLK1, PCCB, NDUFV3, GC, TTR, RDH8, DGCR6L, ANO2, OR52R1, KRT80, TMIGD1, PEA15, PHF19, KIFBP, ARHGAP45,
FAM241B, MMP24OS, SRPRA, GRAMD2B, ARMH3, EEF1AKMT2, PMIS2, PGAP6, EEF1AKMT3, BICDL1, RTL9, CATSPERE, CFAP20DC, TPRX2, GARIN5B, H2AB1, IQCN, IFT70A, IFT70B, TSNAX-DT, H2AB2, VCF2, GOLGA6L24, GOLGA6L26, SLC36A4,
SPG21, SLC36A2, CYFIP1, LDLRAD1, GTF2H2, SLC38A8, SIGLEC12, PABPN1L, SST, P2RX6, CRHR2, PAGE4, BAIAP2L1, PRM2, MRLN, TMEM132A, DES, ACD, TSPAN18, TMEM182, KMO, RAB8A, ZNF532, TESK1, PPY,
CCDC166, TTC36, DIDO1, MMP16, TCN1, PSMD9, GALC, LTBR, ZFYVE28, SLC35B4, GMNN, FBXW9, ANKZF1, HAUS5, FBLN2, MFAP4, EML4, LRG1, SCOC, ATG9A, TRIM10, EGFL7, IDH1, RFESD, CEMP1,
NELL2, RELL2, LILRA6, CFAP74, TUFM, PRLHR, CCDC144A, ARHGDIA, PRKAG1, TUBA3D, BID, JAGN1, SH2B1, NFKBIA, PPP1R16A, STARD6, TRIP12, RAI14, KGD4, SFT2D3, FPGT-TNNI3K, ZNF197, RCAN2, PIP4P1, PRELID3B,
GMCL2, SCYGR4, SPATA31F3, SLC67A2, NPC1, NKX6-2, IP6K1, ZSCAN2, HS3ST6, PGM3, SLC38A10, NUDT22, RXRB, HSP90B1, NAA15, SLC39A7, NDUFC2-KCTD14, IMMT, TOLLIP, GAS6, DYNLRB2, TMEM44, STMN3, MAN1C1, PROP1,
CCN2, ATP5F1E, KRTAP11-1, NPC2, VPS28, TMUB1, ATP10D, LYN, RWDD2A, HNRNPL, RAD51C, HDAC4, MAU2, USP39, TET2, SUGP1, KLHL24, PLEC, LAPTM5, CXCL12, POP5, PPP2R2C, LINGO1, SEPTIN5, DHX40,
TRPT1, BCL2L10, PNO1, CHCHD2, AGAP9, FAM193A, TPPP3, VSTM1, ILDR2, COX7B2, RPS24, TLR10, HSD17B1, OR9I1, TIGD6, TPGS1, NANOGNB, GLRX2, MPV17L2, TARS2, ACLY, ANKRD37, MAEL, FGF13, SDHD,
KCNK13, C2CD2L, SGMS2, EEF1B2, PSD4, RHOG, DHRS9, PFKFB4, EXOC1, OR8K5, TIMM8B, TMEM79, ARSG, NDUFA9, HEXA, MID2, CCT5, COL16A1, HORMAD1, SOX10, SLC16A12, BMF, AKAP3, GUCA1B, NDUFS1,
ARFGAP3, MBD4, PRPS1L1, ZSWIM3, FAM174A, MAK16, MUC3B, SYNPR, SLC2A3, TASOR2, H2BC1, ATPSCKMT, ODAD4, GBA1, SMIM44, KRABD2, KCTD13, KCTD17, CALR, RILPL1, WWP2, XBP1, DRD1, NDNF, KLRG1,
CTAG1A, GP1BA, TSPAN31, PRPF3, AGRP, PAFAH1B3, UBTD1, OR10G6, USPL1, ZFYVE19, MMP12, POLH, RTP2, NPTX1, RIMBP3C, SOWAHB, NECAP2, PFDN1, CPSF2, KCNE5, OR10Q1, UBE2S, PAIP2B, SLC15A3, CCL4,
RIMBP3, HYAL3, USP28, MYCBP, TMEM238, NHLRC3, CENPP, SOCS5, PIM2, RPL29, ZNF221, TOGARAM1, KIRREL1, XAGE1A, NAA80, DAG1, IL18RAP, LGALS9C, NUP107, OR2C1, REG1B, OR4L1, ALDH3A2, CYP2D7, RPL7A,
DEFA6, GDPD4, DCPS, HSD17B4, MEFV, DVL3, POM121, ZNRF1, CERS6, RFX5, CYP8B1, REC8, ESAM, CEACAM18, EXOSC4, SLC7A8, OR1J1, VAC14, TEX36, TEX35, INPP5B, LPP, NSFL1C, TMEM52B, PRDX4,
ORMDL3, GAD1, RRP1B, HLA-DRB3, HLA-DRB5, KRT77, OR1D2, MOGAT3, COX18, RPUSD3, BUB1B, GUCY2C, SLC30A5, ZNF710, MEF2A, GJB1, FABP1, NANOS1, QTRT1, MED22, SBK2, BBIP1, ZNF438, CCR6, CD79B,
NAA30, ZNF24, SLC9A4, STK25, PGLYRP3, SPAG7, HTR3C, OR2F2, TBX10, ASRGL1, KRT82, FDXACB1, TMOD4, MRNIP, NTMT2, TLCD3B, STPG3, DRC3, LITAFD, OIP5, FUBP3, PHGR1, HPCA, CFAP69, SPANXA1,
RHBDL1, RPL7, CRYBB3, CLDN25, SPANXN5, OR56A1, TIPRL, CLIC6, KIR2DS2, PLSCR2, GTF2F1, PRND, FGF10, LRRC74B, CETP, REEP2, SPNS3, RNF141, AHSG, HSD17B10, KRTAP9-8, KRTAP9-4, KRTAP9-6, SNX17, DGKD,
PLA2G10, RTP1, INTS7, LACTBL1, CR1, RPS6KA4, LCN15, CCDC85A, SLC30A4, LILRB2, CPNE2, PGAM4, KATNB1, OR10V1, DDB1, CSRP1, DTL, RNF14, EIF2B4, CLTA, E2F5, PCDHA6, MAGEB4, CD48, COG5,
NPIPB6, DPY19L3, SH2D2A, TECR, CNOT9, TENT2, WASHC4, DUS4L-BCAP29, SPMIP2, SLC9D1, ACAP3, SGO1, SNRPD2, STIP1, CTCF, CCDC181, DERL3, CHD6, COQ10B, TSSC4, IFNL3, KIR2DL4, ITGA2, HLA-DQB2, PDE11A,
SUPV3L1, TMEM204, OR11L1, DHDDS, ACCSL, GOLT1B, DCAF10, COQ6, RECQL, URB1, IRAK4, PRICKLE2, SMAP1, HMGXB3, TMEM147, ACTRT1, PANX2, MEX3B, SLC9A8, OR10X1, ADRB3, POM121L2, H2AC4, POFUT4, PHACTR1,
ABI3, GPR149, SIGLEC16, ITGB6, CCL14, RNASE12, QSOX1, KIR2DS4, EIF3I, ELK4, OR1L4, SSTR5, DEGS1, GPR4, KLHL30, PYDC1, PLCB2, MRPL30, MCM3, HBG1, GNGT2, DUSP13B, DUSP13A
